GO term: pro-B cell differentiation
Species: Canis lupus familiaris
Database: Gene Ontology annotations
Description: The process in which a precursor cell type acquires the specialized features of a pro-B cell. Pro-B cells are the earliest stage of the B cell lineage and undergo heavy chain D and J gene rearrangements, although they are not fully committed.
Identifier: GO:0002328
Synonyms: pro-B lymphocyte differentiation
Parent terms: is a lymphoid progenitor cell differentiation
Aspect: biological process
Evidence codes: IEA electronic annotation

Genes annotated directly (1):
- SOX4 (SRY-box transcription factor 4): involved in, IEA
